# Gata3 (GATA binding protein 3) (part 1 of 4)

Organism: Mus musculus
Source: TFLink, small- and large-scale evidence

Targets (12583):
Cdh15, Snrpd2, Brip1, Zbtb25, Tet1, Lhx1, Ccnd3, Atf1, Cutc, Pcif1, Sorl1, Pcnx4, Nlrp3, 2310057M21Rik, Ublcp1, Rtn2, Osbpl9, Rflna, Sem1, Slc30a6, Kcnk12, Nkx3-2, Sel1l, Eif3f, Sike1,
Rsf1, Pth2r, Rps3a1, Itgb8, Btla, Itprip, Sp110, Tnfaip1, Endod1, Ube2l3, Insr, Prickle4, Raver2, 1110004F10Rik, Mob2, Pgap2, Rnf149, Lrrc4, A430033K04Rik, Sgpl1, Homer1, Trappc14, Atf4, Dock11, Bak1,
Rnf24, Tnfaip8l2, Lgals3bp, Mansc1, Lin28b, Cd40, Aox1, Adamts3, 9230109A22Rik, Snx3, Brpf3, Ca13, Rpa1, Supt6, Cd68, Smc5, Zmat3, Akap8l, Nek2, Mei4, Mpo, Shd, Map4k5, Vmp1, Pisd,
H1f5, Paf1, Ccdc28b, Ccdc68, Fdxr, Lcp2, B4galt5, Mtnd4, Ranbp6, Fjx1, Pamr1, Maf, Pcsk7, Hemk1, Katnb1, Cdk18, Zfp362, Mtif3, Cpne9, Nedd4l, Trp53i11, Trmt1, Plekha2, Mrm1, Ankrd13d,
Pomk, Agps, Cdc7, Zscan12, Recql4, Klhl15, Sirt2, Gpsm1, Ppp3ca, Top3a, Zbtb44, Rhd, Hykk, Ippk, Sra1, Ddx49, Slc1a1, Gm9936, Ppp4r1, Irf2bp2, Auh, Dpm3, Spef2, Tmem60, Sdhaf1,
Hoxa1, Ube2c, Zan, Man2c1, Ndufaf2, Ints11, Ctsh, Casp7, Ppfibp2, Zfp438, Emc9, Slc25a13, Cd22, Naa12, Bach2, Pcf11, Nemf, Ndufa3, Ncbp3, Ppp1r13b, Ark2n, Atp11c, Galns, P4ha2, Mphosph10,
Dffa, Wdr43, Jam2, Adam19, Hectd4, Mgat2, Coq3, Ccdc47, Kif21b, Slf2, Mrpl10, Ldaf1, Fam227a, Daglb, Ntng1, Ltbp1, Clcn7, Cacnb3, Septin4, Palm3, Midn, Gtf2h2, Pcm1, Slit3, Gm5464,
Il2rg, Osgepl1, Coxfa4l3, Hspa2, Lipt2, C3ar1, Emid1, Pdrg1, Zfp759, Gpr83, Fuom, Lrp10, Agk, Ppp1r15b, Slc68a2, Cnpy2, Efcab8, Ndufs5, Map7d1, Mcoln3, Acacb, Dynlt5, Gabbr1, Dbt, Pkp3,
Traj3, Btnl10, Chd7, Alg9, Srsf6, Ndufa2, Atp5mj, Stk36, Top2a, 1700067P10Rik, Tmem248, Gm10941, Gm10718, Glt1d1, Zwilch, Ccl1, Rab9, Htr1a, Adap2, Pbld2, Mrpl50, Ift25, Pabir1, Slc25a15, Armc6,
Scaf8, Dagla, B4galt1, Mrps18b, Avpi1, Isoc2b, Mrps33, Ptgr2, Enoph1, Tspan4, Ckap2l, Grk2, Bcap29, Siral2, Trim26, Txndc17, Gnal, Gm16253, Mcm6, Kmt5b, Mrgbp, Phb2, Myt1, Dnajb4, Tom1l2,
Prag1, Prdm9, Snrpd1, Prx, Kank1, Gorasp2, Psma1, Acsl3, Tmem170b, Cenpa, Tspan31, Clec2m, Cttnbp2, Farp2, Vps13b, Tor3a, Gpr3, Panx2, Il18r1, Sptbn1, Cox18, I0C0044D17Rik, Nnt, Arfrp1, Specc1l,
Itgb1, Stmnd1, Pde4b, Pcnp, Or5w15, Upf3a, Scaf11, Atf3, Vps35, Akap8, Dbf4, Fkbp4, Arhgap12, Ube2d1, Mrtfb, Bcs1l, Tbx3, Calu, Aurka, Slc25a46, Reps1, Tlk1, Stk10, Nif3l1, Syp,
Necab3, Trmt10a, Hpgds, Setd7, Itgb3, Pstk, Zfp512, Kcnk7, Pafah1b2, Ppef2, Strn3, Uqcc6, Mia3, Nup93, Prkdc, Ddost, Twf2, Zbtb20, Hpcal1, Coq6, Ppp4r3b, Tnfrsf12a, Mark2, Mrpl34, Thop1,
Lrrfip2, Ptpn3, Zfp874b, Rela, Sass6, Sucla2, Denr, Fer1l4, Cd86, Il24, Il10rb, Rdh14, Fndc7, Mrpl54, Tti2, Tamm41, Lima1, Tas2r40, D3Ertd751e, Kat5, Or13a19, Ly6g6d, Zkscan3, Dok1, Trbv15,
Prnd, Sox30, Tubb2b, Ska3, Nck2, Sephs1, Arhgap33, Erp44, Traj39, Npm3, Znrf2, Rwdd3, Sms, Gnai3, Naa20, Mettl6, Rtkn2, Zfp185, Clns1a, Slc44a4, Ifi208, Slc2a6, Gphr, Rnase4, Kdelr2,
Emg1, Actn2, Tpbg, Pwwp3a, Sf3b4, Egln2, Exosc2, Coq8b, Rabif, Tpcn2, Mgrn1, Zbtb37, Zmym2, Rad51d, Gar1, Ift80, Cmc2, Sgms1, Cd2bp2, Sertad1, Ccar1, Dynlt1, Rgs14, Slc10a3, Cul1,
Prcp, Nfic, Nhlrc4, Sptbn4, Espl1, Zfp959, Myl12a, Reln, Ints1, Tmod1, Lmtk2, Tnfaip3, Fhdc1, Tet2, Ap4m1, Gzma, Wdr82, Ccdc8, Skp2, Cdh24, Tshr, Klhl9, Gpr55, Pde9a, Grina,
Fbxo5, Nol12, Dnajb6, Zfp653, Sh3d19, Crabp2, Scyl3, Sec16a, Abhd10, Gzmb, Atp6v1c1, Psen1, Qars1, Phf8, Vps41, Slc12a7, Dnase2a, Ppil1, Hmgb2, Megf8, Cfap36, Cst3, Zbtb43, Mrpl1, Elf3,
Osbp2, Set, Lmna, Sec24b, Rnf43, Zkscan6, Mtmr14, Klf7, Cdk16, Brf1, Ercc3, Ampd3, Zfp677, Nol11, Pbdc1, Defb43, Acsl4, Vps54, Ptbp3, Ccdc171, Nup210l, Man2a1, Gabarapl1, Mims1, Crk,
Lrba, Mesd, Cd33, Calcrl, Pomt1, Pccb, Tmem39a, Cox7a2l, Cyp4f17, Frat2, Swi5, Fam107b, Rell1, Zfand2b, Rph3a, Snx20, Cyp2s1, Senp5, Parp14, Vipr2, Sytl1, Bcap31, Hdac5, Spata2, Trmt1l,
Zfp451, Arrdc4, Sart3, Psme4, Ctr9, Ctsd, Tspo2, Accs, Or5k1b, Pdcl, Vmn1r199, Usp48, Slc2a1, Tmem222, Lrp2bp, Srgap2, Grb7, Tmem126a, Cep112, Gm21738, Znfx1, Taf6, Ppm1l, Exog, Sparc,
Acbd5, Limd1, Pkd1, F830016B08Rik, Rb1cc1, Gins2, Saraf, Rab11fip5, Fubp1, Zdhhc7, Kdf1, Btbd2, Fcgrt, Mtpn, Fgf21, BC025920, Sec24d, Atp6ap1l, Dbndd2, Gm43720, Kmt2d, Mettl25b, Trim30a, Clspn, Dhrs4,
1810010H24Rik, Ssbp3, Thada, Fastkd5, Rack1, Sccpdh, Cdk20, Vasn, Reep2, Uchl5, Qdpr, Tsfm, Myl6, Erbb2, Tbccd1, Ntrk1, Klhdc8b, Irf9, P4ha3, Mapkapk3, Gpr34, Nmt1, Eme1, Ehmt1, Pkig,
Psmd14, Tmem179b, Sybu, Scnm1, Cxcl13, Fzd4, Zfp865, H6pd, Coq10b, Utrn, 4930404H24Rik, Cd84, Mtmr3, Ptpn12, Rnf7, Col1a1, Fzd2, Hoxc10, Zfp35, Creb3l3, Golph3l, Gm42688, Barhl1, Gpr155, Tradd,
Ttk, Saal1, Syndig1, Aurkb, Rigi, Col7a1, Ipo5, Foxp4, Tsr2, Aebp1, Vps37d, Shisal2b, Pik3cd, Dyrk4, Cyfip1, Prss57, Ddx1, Prkch, Mtfr1l, Tmem129, Hepacam2, Gm17490, Eml6, Rps19bp1, Odad3,
Ivd, Lmo2, Srrm1, Zfp202, Mageh1, Zfp456, Ocstamp, Ss18l2, Msrb2, Msmo1, Slc3a2, Tnf, Rps6ka2, Abcb8, Fam174a, Zbtb7b, Tmem163, Rdh10, Zfp948, Serinc4, Ppp3cc, U2af1l4, Svil, N4bp1, Dnm3,
Stau1, Ubfd1, Tex30, H2-T22, Hdac6, Lrsam1, Tlcd3a, Plxna4, Ripk1, Trim32, Afg1l, Nbdy, Pla2g6, Eif3a, Plcd1, Peli3, Agbl5, Tsnaxip1, Acadl, Afg3l1, Fbxl3, Gm20431, Txnrd2, Atl1, Adgre5,
Polr1e, Exoc6, H2-T24, Gm20390, Shtn1, Ubap1, Slc25a28, Rps6, Cep89, Dtnbp1, Tcirg1, Ate1, Itgal, Zfp946, Nisch, L3hypdh, Upb1, Psd, Ccp110, Mea1, Utp25, Gpnmb, Cebpd, Klhl18, Or2t47,
Tada3, Ccdc6, Il17rd, Stx17, Kpna2, Ncoa2, Vps29, Calm1, Tns4, Bzw2, Ankrd53, Serhl, Tmem179, Best2, Plp2, Cd200r1, Ntmt1, Fndc11, Gm17545, Nelfcd, Cd48, Phldb1, Fgd3, Cttnbp2nl, Ptp4a2,
A330017A19Rik, Trbv12-1, Ddit4l, Gin1, Agbl4, Il9r, Chaf1a, Gcat, Nhlrc3, Lck, Lamtor5, Cep85, Agbl3, Aida, Cebpzos, Mmadhc, Zfp358, Trim8, Bbs10, Lsm12, Ddb2, Wfdc10, Thtpa, Tbcel, Agr3,
Diablo, Acvrl1, Ext2, Trbv29, Zfp874a, Serinc1, Zfp157, Vma12, Relb, Mtg2, Dcp1a, Praf2, Aptx, Numa1, Trim28, Cdk5rap1, Prepl, Ccl27a, Apobec1, Spin4, Slco2b1, Dcakd, Zfp39, Large1, Pax8,
Fbrsl1, Adss2, Smarcd1, Klhl6, Ccnd2, Trim34a, Nckipsd, Tdrd7, Arhgap45, Rpl7a, Epc2, Gm42791, Hspa14, Vmn1r8, Rps6kb2, Iah1, Hlx, Slc13a5, Pop1, Nsun5, Lonrf2, Tcta, Klf4, Prox1, Atxn1l,
Camk2d, Camkmt, Brix1, Hmgb1, Ccdc12, Ncaph2, Gnao1, Dnah17, Pcnx2, Psmg3, Rnf19b, Camkk2, D2hgdh, Axin2, Drc4, Pgpep1, Arfgef2, Myd88, Klrb1, Anxa2, Tlk2, Trim41, Prkar1a, Ak1, St13,
Xntrpc, Coasy, Dnaaf10, Itsn1, Vamp4, Tnfrsf4, Ldb1, Eif4enif1, Ankrd37, Ggt5, Exo5, Sbk3, Glis1, Catsper2, Slc71a2, Bloc1s5, Dguok, Psmd13, Slbp, Slc35g2, C1qtnf5, Usf3, Ptcra, Lhx3, Med24,
Lemd3, Gh, Prodh, Ddx56, Tmsb15b2, Lhfpl7, Cask, Sphk1, Pde10a, Aifm2, Eif4a3, Zfp799, Nsg2, Capn2, Lyset, Cited1, Rsl24d1, Angptl2, Dclre1c, Smim8, H2ac18, Ube2e2, Prrc2c, Mrpl3, Pank1,
Mrpl12, Ikbkb, Suds3, Tssc4, Pmvk, Zfp935, Vps16, Afap1, Heg1, Igkc, Ikzf2, Cdk11b, Dipk2a, Birc5, Max, Rsph9, Ctsa, Dnajb2, Htra2, Dcaf10, Tfpt, Tlr6, Gpkow, Itgb3bp, Lcmt2,
Nrip1, Tcea1, Rab33b, Gpbp1, Mustn1, Ccz1, 9430015G10Rik, Elp1, Pkm, Pdcd10, Fmo5, Fggy, M6pr, Usp36, Banp, Vopp1, Lhx5, Ighv1-26, Ssbp1, Mcat, Tti1, Gtpbp6, Coxfa4, Dock2, Lyzl6,
Ica1l, Rabl6, Slfn14, Klrb1f, Arhgef6, Chadl, Tifa, E2f1, AB124611, Dmpk, Nusap1, Omg, Ufc1, Mdm4, Tmem216, Kras, Ppp1cb, Ncbp1, Cabcoco1, Atp2b4, Duxf4, Map3k7, Olah, Lhfpl2, Stk11ip,
Nhp2, Trav21-dv12, Nfe2l1, Fam25a, Steap1, Pde8a, Dock4, Clic4, Zswim2, Mmp9, Arf1, Igbp1, Mybpc1, Ift46, Gm4791, Dbi, Ccdc127, Abce1, Fen1, Rrp15, Itfg1, Cyp3a11, Ctsll3, Suco, Wnt9b,
Acadm, H2-Ob, Matn3, Lmbr1, Ush1g, Glcci1, Dhx37, Cmss1, Clasp2, Lrrc1, Fbxl9, Trbv31, Aacs, Srpk1, Prpf8, Tagap1, Cfap97, Myl12b, Epha3, Samd13, Desi1, Zfp60, Tmem44, Fktn, Plpp1,
Ppp1r8, Afap1l2, Cables2, Tex19.1, Gnl3, Ifit1bl2, Fbxo17, Capstert, Fkbp15, Slco3a1, Pfkfb1, Zfp426, Prkca, Tuba1c, Gsto1, Nfkbiz, Nlrc4, Dab2ip, Def6, Or5k8, Ttc21a, Tmem223, Apoo, Moap1, Ubqln4,
AW551984, Lcmt1, Uqcrq, Uvrag, Pabir2, Ttc7, Bola1, Sumf2, Zfp558, Nr4a2, Vti1a, Cmklr1, Mrpl55, Traf1, Lhpp, Dnah6, Ocel1, Myom3, Ddb1, Grep1, Inava, D930020B18Rik, Map3k11, C730034F03Rik, Spcs3,
Fbh1, Trav19, Cript, Psmb4, Pex11a, Ugcg, Ighm, Mapkapk5, Iqcc, Fscn3, Lnx2, Nufip2, Tmem208, Adamts8, Plcb2, Lgals8, Dele1, Hdlbp, Rbm8a, Thsd7b, Purg, Slamf7, Ccdc102a, Cpox, Kcnj8,
Abca2, Lyst, Smim3, Nop53, Dhx35, Ssh1, Kcnn4, Zfp329, Zfp940, Dnajb1, Palld, Dis3l, Sfpq, Huwe1, Sec11a, Slc25a22, Ppp1r12a, Mrps28, Psenen, Zfp128, Synj1, Ctps2, Vamp3, Lpar6, Pde4d,
Etfb, Lrrc57, Pdzd7, Mtf2, Psmg2, Stfa1, Mon2, Fam3a, Thumpd2, Dph1, Ndufa5, Tmem268, Rmnd1, Inhba, Ighv3-1, Naa30, Lgmn, Apcdd1, Pinx1, Atp1a3, Sepsecs, Plaat5, Atoh8, Zfp830, Csn1s1,
Rps6ka5, Usp46, Slc22a17, Ptgs2, Ap3m2, Wdsub1, Asb1, Fra10ac1, Anxa5, Ppara, Ago1, Fth1, Dchs1, Btbd6, Megf6, Eid1, Nrn1, Invs, Zfp605, Fgd4, Lmo1, Arl6ip5, Aup1, 1700056E22Rik, C1galt1c1,
Rpain, Leng8, Apold1, Pglyrp2, Lzts3, Fam98c, Cyrib, Dpf2, Madd, Gm20521, Rpl3, Trmu, Zfp324, Zer1, Fbxl14, Cep57, Amdhd2, Bbip1, Gmps, Gm12258, Spice1, Cyp2j11, Synpr, Slc39a6, Pbsn,
Fhip1b, Cd7, Kit, Cd5, Gata3, Kif23, Cyc1, Eloa, Zfp341, Prpf18, Usp54, Metrn, Qpctl, Sgk2, Nup210, Zfp606, Sde2, Commd1b, Cisd1, Tmc6, Cox19, Lhx9, Exoc3, Trav3-4, Tbc1d10b,
Tmppe, Mcm3ap, Ak8, Fam110a, Tmed1, Rab36, Atp5pf, Idh3g, Plpp5, Inafm1, Nit2, Jak3, Tmco6, Or6e1, Ywhah, Oaz1, Mau2, Tubgcp4, Zbtb32, Zfp397, Med21, Fgfr1op2, Pdcd7, Zbtb42, Dnah7b,
Cd5l, Sfxn3, Zscan21, Zranb2, Psip1, Bloc1s1, Acat2, Pacrgl, Tox4, Prps1, Ctsf, Oas3, Hhat, H2bc12, Zc3h12a, Scrib, Sh2b3, Txnrd3, Tmod2, Plpp7, Mettl26, Clk3, Rc3h2, Arhgap29, Prdm14,
Kcp, Cercam, Utp20, Unc5d, Tmcc2, Tmem128, Snx31, Tbc1d14, Man2b2, Scd2, Cdc25a, Washc3, Csrnp2, Cox7a1, Lmtk3, Rftn1, Ndufaf8, Mrpl38, Smarcd3, Grk5, Slc39a11, Tyw1, Grin1, Nin, Atxn2l,
Cfap77, Wwp1, Tbkbp1, Psat1, Adamtsl2, Plekhh1, Akr7a5, Rragc, Hadh, Drc8, Por, Irf5, Pced1b, Litaf, Lgals7, Mfng, Il34, Gm10549, Crtc3, Ppox, Slc7a2, Nbr1, Adat3, Abhd16a, Ppp6r1,
Hps3, Eif2d, Muc20, Sil1, Bicc1, Syce2, Gm8113, Ccdc120, Pld2, Mapk8, Antxr2, 2010109A12Rik, Kif6, Trim30b, Thoc2, Csnk1a1, Grsf1, Xrcc5, Il21r, Mvk, Unkl, Zfp213, Arhgap8, Vcpkmt, Frzb,
Tusc1, Plekho2, Ermap, Vangl1, Cmpk1, Gria2, Mfge8, Plgrkt, Ccdc15, Ftsj1, Fbxo46, Gorasp1, Nme3, Mydgf, Cwc22, Lekr1, C1qtnf6, Alyref2, Zc3hc1, Tnnt2, Slc30a5, Rnf135, Hpf1, Rspry1, Pyroxd2,
Zmynd19, Fcgbp, Micos10, Taf11, Specc1, Git2, Dynlt2b, Rp9, Cst8, Lrrc15, Hook3, Dnajc30, Mettl5, Slc38a3, Ascl4, Adam15, Chrnb2, Mapk10, Adtrp, Arhgap22, Colq, Dync1i2, Nckap5, Ubtd1, Ocrl,
Syt11, Ddx27, Ercc8, Fhl3, Krt78, Sox4, 8030441M13Rik, Hyal3, Tsc22d2, Dyrk3, Ankrd44, Pomt2, Ccdc71l, Arsa, Zfp141, Ythdf2, Fbxo30, Gypa, Bckdk, Nat8f4, Rbfa, Fyn, Urod, Ccdc88b, Ntan1,
Nfia, Fn1, Trim27, Dynlrb2, Spred3, Tomm20, Spg21, Pom121, Gtse1, Slc4a5, Camsap1, Vars2, Ebna1bp2, H2bc7, Ubr4, Sft2d2, Prkar2b, Got1, Mrpl40, Fbxw17, Bcl11b, Mpped1, Atg16l1, Wipf3, Ermard,
Mafg, Kpna6, Mtcp1, Stxbp2, Mcrip1, Actn1, Pabpc1l, Arsk, Poln, Dpp8, Cyfip2, Atp6ap2, Cpa6, Pde12, Myh11, Ctsk, Timm9, A530064D06Rik, Gpc2, Nkx1-2, Alpl, Npbwr1, Prelid3a, Spats2, Ophn1,
Polr2e, Krtap19-9b, Prdm11, Mbd4, Fam133b, Heatr6, Thyn1, Mon1a, Amigo3, Mrps12, Lsm2, Cdk6, Cnga2, Rad50, Mier3, Nploc4, Eef1akmt2, Tmem203, Stra6, Mt1, Lnpep, Lig3, Copa, Cass4, Phf1,
Tada1, Bmpr2, Trbv16, Ccdc17, Dvl2, Tsc22d3, Tas1r1, Ndufb8, Uap1, Irf4, Ptcd3, Cd164l2, Uqcc3, Cyp2u1, Trim39, Wapl, Rcor2, Eif3k, Dnmt3a, Gstm4, Cryge, Wdr81, Wdr91, Cand1, Ufl1,
Ilf2, C2, Sec14l2, Gcnt1, Wwc1, Zfp821, Clip1, Gm28044, Deaf1, Csrp3, Rrad, Ca2, Tk1, Gtpbp3, Scmh1, Grpel1, Riiad1, Jade3, Ccdc167, Unc119, Tpx2, Prtn3, Sh3bgrl2, Bcl2a1b, Nsmce3,
Dnm2, Sobp, Nhlh2, Epb41l2, Aldh6a1, Tmpo, Mrs2, Uck1, Prrc2b, Ngrn, 9530068E07Rik, Prpf6, Dus2, Agap3, Mapk8ip3, Fchsd2, Rhot2, Caps2, Magt1, Plek, Lactbl1, Gria3, Igf2r, Myl6b, Sp6,
Naa16, Qrfpr, Gucd1, Mob4, Hoxa11, Glod4, Entpd5, Cpap, Utp15, Dock6, 4930524J08Rik, Taldo1, Ski, Fam199x, Zfp217, Tram1, Zmynd11, Diaph2, 4930469K13Rik, Wdr5b, Nemp2, Tpr, Acaa1a, Eno1, Ubqln2,
Psmc5, Tsn, Ccs, Spink5, Xkr6, Stx12, Zfp784, Pelo, Isg15, Chdh, Tspoap1, Lmnb2, Rabgap1, Setd2, C1ra, Pmm1, Tcf4, Rxylt1, Mfap2, Xpnpep1, Gabpa, Amz2, Zfp1003, Atp6v1g2, Trip11,
Sec63, Ccdc181, Trf, Ltn1, Gria1, Ranbp2, Hexim1, Grhl1, Pdzd11, Gng10, Selenbp1, Fgf4, Cep295, Slc16a11, Elk4, Eri3, Pdia4, Rpl37a, Arb2a, Smim17, Mrpl47, Manf, Tm9sf2, Paqr7, Nagpa,
Echs1, Nelfb, Bmyc, Nipsnap1, Btbd9, Polr2g, Anxa6, Tmem131l, Kdm3b, Foxred1, L2hgdh, Prkce, Emc2, Enpp4, Elp6, Ddx11, Hemk2, Cbr3, Cep85l, Ankrd55, Rdm1, Marchf7, Echdc2, Exoc6b, Tcte2,
Kif20b, Kdm5a, Gm4707, Gtf3c4, Kiaa0100, Pdlim4, Carf, Atxn7l2, Slc2a4, Cenpk, Psen2, Pxylp1, Vps13a, Cbll1, Septin1, Mrrf, Efhd2, Hpn, Pzp2, Dnajc1, Enkd1, Wdr53, Tbl1x, Arhgap18, Prss50,
Rgs11, Xrcc6, Ksr1, Ccdc40, Camta2, Nans, Chchd3, Dld, Zfp932, Sfi1, Cwf19l1, Arl16, Togaram2, Nr1h2, Tgfb3, Apobec3, Prrg1, Acin1, Zzef1, Prn, Nsl1, Pi4k2a, Clcc1, Cdc6, Tmem218,
Dennd3, Nedd1, Klf3, Ramp1, Senp3, Rab23, Slc17a8, Bdh2, Cbx2, Pitpnb, Rai14, Gmnn, Trav18, Kcnh6, Rbbp4, Ptpn6, Them4, Rangrf, Eln, Ephb4, 4931429L15Rik, Asb2, Cldn12, Scn1a, Rragb,
Gfod2, Cox20, Idi1, B3galt4, Ddx17, Prmt6, Cltb, Arpc1a, Txnrd1, Acbd7, Bclaf3, Brwd1, Nprl3, Grp, Fem1c, Foxk1, Cdip1, Plekha1, Kcnk3, Msc, Cdkl2, Brd1, Csnk2a1, Cap1, Swt1,
Serpinb2, Clgn, Lamp1, Gm20715, Ttll3, Rtp4, Fbxl17, Tada2a, Lclat1, Tsga10, Or1o2, Ccm2, Inpp1, Psmb5, Rrp7a, Etv4, Fam162a, Neu1, Ap3d1, Tesk2, Atp6v1e1, Tmem186, Trub2, Magohb, Cytip,
Xrcc3, Siglech, Ciao2a, Polr3d, Lrpprc, Btbd8, Rpp30, Vwa8, Gpr180, Zfp568, Ppm1k, Nlrc3, Zeb2, Dnm1, Med29, Orai3, Cacna2d2, Rps8, Maff, Pfdn1, Pgls, Nt5c3b, Grtp1, Eef2, Cpeb3,
Wdr45, Txndc11, Clasrp, Anapc10, Sorbs2, Stard10, Shroom3, Clec4a4, Setd5, Rfwd3, Rpl13, Rtraf, Bbs5, Kdm4b, Afg3l2, Ascc2, Dxo, Hsd17b14, Ndufs8, Ssx2ip, Pus7l, Slc6a19, Cxcl10, Trbj2-3, Cyp39a1,
Esco1, Zswim4, Xpnpep2, Aqp8, Trp53, Zfp850, Tph1, Get1, Vangl2, Stat3, Zmpste24, Rabep2, Igkj5, Ptch1, Sirt6, Chrnb1, Gins4, Pak2, C1galt1, Pigz, Prmt2, Poc5, Dazap1, Dnajc19, Pet117,
Entpd8, Rnf19a, Mosmo, Pip5kl1, Camk1, Lsm1, Morn2, Celf5, Sart1, Nipal3, Ajuba, Marcksl1, Rnf13, Ppwd1, Dusp11, Cxcr6, Yeats4, Them6, Mrpl2, Prss41, Slc39a4, Cwc27, Zfp248, Lrrc20, Ddx41,
Mapk3, Fntb, Atf6, Daam1, Fmnl3, Cenpb, Sidt1, Htra4, Iftap, Churc1, Cr1l, Cd99l2, Tm9sf1, Fut2b, Plxdc2, Smpd2, Gcc1, Pakap, Ptms, Saa1, Cdh23, Srm, Phf5a, Rab12, Erln,
Nr2f6, Zfp281, Fig4, Ostm1, Kcnj4, Nme7, Pate2, Coa6, Nup43, Padi4, Faap24, Klrg2, Uba7, Fancb, Ptbp2, Tmem230, Tmem62, Mis18bp1, Med6, Dusp22, Patz1, Dnal1, Slc46a3, Osr2, Ogfod3,
Map3k4, Cdca3, Dync2h1, Serinc3, Ano2, Misfa, Zdhhc15, Cyp21a1, Rassf7, Zdhhc20, Acsl1, Clcn2, Sf3a3, Trim68, Dnmt3b, Rhox7a, Capn10, Ipmk, Akap10, Gls2, Dnajb14, Tfcp2, Esyt3, Zbtb34, Sco2,
Bach1, Nova1, Skic3, Stk11, Tbr1, Unc45a, Fbf1, Sh2d2a, Tnk2, Scgb1c1, Lamtor1, Fastkd2, Actr10, Ulk1, Poglut2, Cenpw, Slc39a3, Apoe, Ctps1, Aldh2, Tnnc1, Gpr107, Gltp, Nrp1, Prickle3,
Trub1, Adat1, Efcab6, Kcng1, Usp45, Phactr4, Zfp280c, Gtf2b, Plagl1, Tent2, Atp5mc3, Slx9, Rufy3, Cnr2, Slc35f2, Entr1, Rag2, Fbxo42, Synpo, Fgd6, Prdm8, Tmco4, Stambpl1, Nxpe4, Fcgr1,
Ackr3, Acp2, Mxd1, Ift22, Ppp1r12b, Hibch, Prpf40b, Wdr36, Ndufb4, Ints6l, Mrpl52, Eif5, Dnaaf11, Fbxl6, Cep152, Podxl2, Ubxn11, Zfpl1, Jaml, Zfp646, Lif, Lancl1, Maea, Prf1, Ppp2r5b,
Dhx15, Unk, Tpmt, Uggt1, Cgn, Clptm1, Rab3gap1, Edem3, Atg3, Hbs1l, Tst, Ino80c, Slc11a2, Tapbpl, Tmx4, Nr1h5, Gmpr2, Oxsr1, Gm10720, Phf19, Pagr1b, Slc23a4, Lrp8, Tacc2, Rab3a,
Rad54b, Prrc1, Cmtm2a, Ppp1r15a, Lin7b, Msrb1, Derl3, Ccr1, Sar1b, Zfand6, Atg101, Stam2, Agpat5, Cyba, Eci1, Rap1gap, Lig4, Uros, Agpat4, Elfn1, Zfp273, C2cd4d, Phospho2, Mrgprb3, Ppan,
Lhx8, Rpp25l, Mcu, Crcp, Tab2, Ralb, Prps2, Unc50, 2210016L21Rik, Scn3a, Traj23, Lyar, Stx16, Vsig10l, Atg14, Tmc4, Noc2l, Mtif2, Nmral1, Pcx, Spaca7, D17H6S53E, Eva1c, Ctla2b, Cysltr1,
Rsad1, Hjurp, Gpn2, Msx3, Eif4a2, Gypc, Hrh3, Ddx59, Or51i2, Zfp459, Bckdha, Lgals2, Lxn, Lrrc8b, Ugt1a6a, Herc3, Vps13c, Rap1a, Rbm12b2, Med12l, Cul7, Zfp142, Acbd3, B9d1, Tubb6,
Gcc2, Slc9a9, Or2at4, Tbca, Lsm10, Abcc10, Ccne1, Heca, Ghr, Map3k12, Eif3g, Pcyt1b, Slc4a3, Fcgr2b, Rrm2, Mettl23, Nde1, Gtpbp4, Zfp764, Nat10, Zfp282, Ybx1, Cd180, Dctn1, Csrnp1,
Fars2, Arl4a, Pnrc2, Pcdhga1, Nudt1, Zfp953, Gm14401, Cdc27, Fbxo7, Sct, Arhgef11, Yipf1, Ctsc, Fbln2, Il20ra, Nkiras1, Cd248, Aff4, Or5c1, Kif2a, Slc17a7, Mrpl48, Tmem185a, H2-Q4, F2rl2,
Rpa3, Hsp90ab1, Gon7, Ttc4, Scp2, Tmem131, Pclaf, Rab21, Rb1, Cacna1g, Zgpat, Cxcl9, Fitm2, Actr5, Zcchc8, Pias1, Nme4, Mex3a, Dtd2, Gbe1, Cyb5a, Ttc23, Tbl3, Arhgap10, Pnn,
Mamdc4, Rubcn, Gng12, Wdr48, Hic2, Prdm16, Nudc, Tm6sf1, R3hcc1l, Tigit, Igkv1-110, Zswim7, Adamts18, Tbl1xr1, Snx6, Tspan33, Dipk1a, Ctdsp1, Derl1, Spaca6, Pigp, Psd2, Spc24, Tbl2, Osbpl5,
Cnih2, Otud1, C1qtnf12, Gemin4, Rps19, Zfp710, Alkbh3, Ctnnal1, Mastl, Col8a2, Tmem231, Mtch2, Ptpn9, Clec12a, Kif3a, Rps6kb1, Mex3d, Gpaa1, Mpc2, Rps26, Ints12, Cd109, Tpcn1, Cox16, Hirip3,
Otulinl, Rnf8, Rabggtb, Trappc2b, Hpca, Sumo1, Ston2, Asic2, Dusp18, Cpne3, Abhd15, Marchf10, Rbm47, Ndfip1, A730071L15Rik, Slco4a1, Stxbp5l, Trabd, Dusp10, Tmem42, Atp23, Med18, Nt5c3, Ccnj, Plekhb1,
Myo15b, Kif20a, Oxld1, Ormdl2, Mettl13, Ap5s1, Purb, Dlg5, Snrnp48, Itgb4, Hmces, Sntb2, Psmb6, Tmed7, Helq, Derpc, Atg4c, Ccdc93, C1qbp, Nedd4, Cdk5rap2, Rab3ip, Tppp, Trim3, Nutf2,
Pi4kb, Kcna3, Las1l, Nab2, Tnni1, Orc2, Ppp2r2a, Foxm1, Bspry, Trim14, Azin2, Bod1, Hmox1, Rprd1a, Fbxl13, Xtbd1, Ddn, Plekha7, Thbs1, Ppp1r1a, Ric8b, Ndrg1, Pikfyve, Zfp30, Gnaq,
Ephx4, Pfdn2, Gm13547, Cyp17a1, Erbin, Rhbdf1, Lsm8, Slit1, Ccdc122, Nudcd3, Vgll4, Tbc1d1, Trim25, Arcn1, Atp10a, Arfgap1, Mmd, Trav6-1, Ifi203, Gamt, Natd1, Trib3, Reep5, Rac1, Sertad3,
Atosb, Sema6c, Eif2b1, Eif3e, Flt1, Herpud2, Polr2h, Tarm1, Trbj2-4, Glt28d2, Dtx3l, Mettl2, Klf11, Ikzf4, Larp4b, Rrn3, Mfsd6, Prr14, Tgfbr1, Tead2, Foxa1, Ccdc91, Tspyl4, Spsb1, Zfp994,
Atad2, Fiz1, Iqcf1, Gm5475, Foxn4, Rplp1, Pdgfa, Eif4e2, Lrrc8d, Psma3, Ube3b, Rpl41, Elmo1, Gm27021, Trbj2-1, Rdh5, Marchf4, Nol8, Mterf1a, Mfsd2a, Pih1d2, Txlng, 1810065E05Rik, Sdc3, Rnf146,
Tbpl2, Smim33, Dimt1, Scyl1, Evi2b, Entrep3, Clk2, Gpr22, Myo5a, Mocs2, Rrp8, Rpp21, Ift57, Septin8, Cer1, Tmf1, Nmi, Ptpn21, Impact, Vsig10, Dnpep, Fgf9, Krtap5-3, Edc4, Dapk3,
Cog8, Thnsl1, Frs2, Nipal1, Ethe1, Rundc1, Eif4e3, Oasl2, Pheta1, Trbv13-2, Sowahc, Ccdc69, Cntln, Dnajb12, Dusp16, Srxn1, Acvr2a, Tbc1d7, Ndufaf4, Dpys, Sub1, Mgat4a, Prkar1b, Cd8b1, Rbsn,
Pik3cg, Rasal3, Lias, Apol6, Zdhhc24, Tmem94, Cop1, Zhx1, Mettl28, Tmem270, Asl, Sebox, Wnk1, Rapgef2, Tufm, Zfp41, Cav1, Stard6, Htatsf1, Ints8, Peak1, Rfc3, Qrsl1, Usp29, Eral1,
Cdk19, Itpr1, Cnbd2, Cep76, Fxyd1, Hdx, Ccdc43, S100a5, Birc3, Zmym6, Dnlz, Dmxl1, Lins1, Ppp1r18, Gas2, Zfp91, Adgre4, Cnot3, Dgat2l6, Pacsin3, Crybg3, Fam229b, Alg8, Lztfl1, Emilin1,
Mrps5, Sun2, P2ry13, Gcsh, Kcna2, Themis2, Lactb2, Gucy2e, Zfp9, Utp14a, Samd11, Timm22, Syt12, Cenpc1, Cfap54, Timp3, Ciita, Cfdp1, Brinp3, Ubxn6, Fbxl18, Pramel12, Septin11, Ccdc117, Cnp,
Dnah7c, Trap1, Dap3, Zfp385c, Arhgap23, Mrpl58, Phf20, Tent4a, Csnk1e, Hes6, Nap1l1, Ap1s3, Rpl7l1, Tnfrsf1a, Hmx2, Usp31, Trav6d-3, Nexn, Sgpp1, Zmym5, Mdfi, Heatr5b, Inka2, Tet3, Fank1,
Msl3, Ppif, Chtf8, Ttc24, Ncapd2, Zfp287, Trbj2-5, Tdg, Vps9d1, Heatr4, Gpt2, Ctnnd1, Hcst, D930048N14Rik, Nipa2, Furin, Ralgapb, Coro7, Macrod1, Atp8b5, Ciao3, Abca15, Cyp2r1, Zfr2, Cxxc1,
Acbd4, Traf3, Glb1, Cpeb4, Selenoh, Smyd4, Tent4b, Ttc14, Dio2, Trpm6, Mbnl2, Reep4, Gm37988, Riok3, Copb1, Jcad, Smim30, Ero1b, Meig1, Zbtb4, E2f4, Chchd2, Ms4a4b, Ndufaf6, Scg2,
F8a, Ptpn4, Mrps30, Zbtb14, Ube2a, Zfp383, Pdp1, Zfas1, H4c1, Suclg1, Zfp518a, Eif1, Sdhb, Smim11, Vcam1, Nxpe3, Tm7sf3, Polrmt, Kif18b, Ppil6, Sdha, Slc25a3, Zfp1, Pam, Adat2,
Serpinb9c, Fzr1, Hoxa7, Catsperz, Parp2, Rsl1, Cabp1, Nod1, Spa17, Rad51c, Gne, Trbv3, Eci2, Cops5, Jmjd6, Slc33a1, Qtrt1, Riok1, Srsf2, Tex2, Slco1a5, Glt8d2, Pkp1, Ano7, Cfap52,
Lemd2, Otub1, Xkrx, Disp2, Apoh, Ankib1, Sf3b1, Nudt8, C2cd2l, Mars1, Irak1, Nars2, Hopx, Tmem126b, Ypel1, Apbb1ip, Psmd7, Stum, Ptger4, Mlf2, Hgs, H2ac22, Fhod3, Sec24c, Nup85,
Cers1, Myc, Ndufa1, Clybl, Tex29, Fibp, Sardh, Gla, Acap2, Bptf, Nfxl1, St3gal4, Eya2, Gk, Zfyve9, Nme5, Tox2, Cgas, Cetn3, Slc25a35, Abtb1, Scap, Calcoco1, Capza1, Cep72,
Ufsp2, Rab34, Pou2f2, Snapin, Nudt19, Cntrob, Nudt2, Map1lc3b, Slc20a1, Gucy1b1, Pcgf5, Krtap10-27, Lamtor2, Shq1, Arhgef33, Gtf2h3, Sclt1, Ccdc51, Zrsr2, Adss1, Snapc3, Gm29609, Amd1, Ehbp1, Pttg1ip,
Lmbrd2, H1f4, Hddc2, Timm44, Fbxl5, Pds5b, Tecr, Il23a, Tbx21, Pfkfb4, Ctla4, Zfyve21, Slc18a1, Megf11, Syngr1, Phlpp1, Mcm3, Surf1, Uqcr11, H13, Rpl28, Tle6, Arhgap39, Ifne, Lrrcc1,
Aldh3a2, Gtf2h1, Rabepk, Pgam2, Plekhf1, Rap1b, Chd3, Necap1, Enc1, Ddx31, Ttyh1, Srcap, Nr0b2, Efna2, Slc29a2, Tgds, Slc9b2, Ncam1, Nrbf2, Cyb5d1, Nadsyn1, Letm2, Atm, Metap2, Stox1,
Nepn, Fam169b, Pign, Ggcx, Angel1, Itk, Ifi35, Ankrd10, Cbx7, Xrn2, Prep, Rpgr, Phc3, Pcbp2, Ckap2, Kansl2, Catsperg1, Bbs1, Fgd5, H2ap, Nr3c2, Ryk, Vmn2r65, Noazfp, Trappc1,
Atf7, Arrb1, Pold3, Fnip1, Rec8, Lars1, Bud13, Nras, Eef1e1, Rasa3, Atp6v1b2, Cstdc2, Mroh5, Oas1f, Pcna, Ifnar1, Xpo7, Ovol1, Stkld1, Madcam1, Gulo, Hmgxb4, Gem, Kif5b, Rplp0,
Gbp2, Pole3, Gstt1, Kcnc1, Timm17b, Gm13090, Gpr137c, Pnisr, Gm5468, Trir, Cdc42bpb, Cep290, Ago4, Mest, Msto1, Cct6b, Gpi1, Gprasp3, Rrh, Fbxo2, Trib1, H2-Q7, Ubr5, Dcaf8, Slc22a4,
Pim3, Mpdz, Snx21, Casp8, Cpa3, Etf1, Elapor1, Mrps9, Hoxc11, Tnfrsf13c, Vim, Alms1, Aarsd1, Or10p22, Fer1l5, Xxylt1, Ambra1, Tmx3, Tor2a, Aen, Pigg, Ggt6, Bsn, Or6c76, Themis,
Ccdc90b, Hsf2, Antkmt, Cpt2, Ccr9, Gm10775, Smchd1, Ldlr, Actr3b, Extl3, Ikzf5, Dennd6a, Drc3, Os9, Rps25, Slc10a7, Lef1, Haspin, Alkbh4, Aagab, Gimap9, Ints6, Kif22, Rufy4, Hspd1,
BC016579, Snrnp25, B4galnt3, Hand2, Rhob, Sik1, Trmt10c, Polr2k, Chrne, Ip6k1, Slc4a10, Rcor1, Bag3, Flna, Ppp1r14d, Asprv1, Scly, Pkn3, Ankrd34a, Lime1, Wdr31, Resf1, Gnpnat1, Hnrnph3, Pgbd5,
Rc3h1, Irf6, Zfp608, Gimap1, Mical2, Zhx3, Eif2s2, Gja1, Stat6, Mtmr4, Psma6, Syvn1, Kmt5c, Ap1g1, Phxr2, H1f3, Xpot, Ntsr2, Tpgs1, Dusp12, Syne3, Fbxo8, Zfp148, Prodh2, Crebl2,
Pcdhgb6, Atp2b1, Slc38a10, Rps6ka3, Sh3gl3, Rab25, Hid1, Plscr1, Nod2, Ap5z1, Nek7, Galnt12, Cs, Neu2, Nek9, Fech, Dcaf13, Tube1, Rprd2, Mtbp, Fgf1, Zfp639, Abhd14a, Marchf8, Ifngr2,
Dag1, Dnajc16, Ddc, Ints7, Serpini1, Peli1, Ppp2r2c, Fam76a, Myrf, Rab7, Pigb, Nubp2, Ndufab1, Gm21974, Vav3, Pde6d, Hivep1, Tmem243, Slc4a2, Idnk, Baz1b, Dip2a, Psmc1, Il7r, Trpv5,
Pax6, Ces4a, Gatad2a, Ggps1, Tmem167, Cdc50a, Adamts10, Napg, Wdr7, Mboat1, Cdh2, Zfp90, Areg, Mrpl35, Marcks, Endou, Spag7, B3gnt2, Zfp623, Usp19, Nfam1, Gata4, Dph5, Rnf182, Cul3,
Slc30a4, Myo1b, Higd1c, Skp1, Cdkn1b, Zdhhc3, Arl2bp, Col25a1, Ngdn, Pdzd2, Gls, Rpl10, Tbc1d32, Babam1, Limk2, Pradc1, Cib1, Abhd5, Kif3b, Nop58, Cabp2, Ttll4, Atp5me, Baiap3, Prrc2a,
Ube3c, Btbd7, Pofut1, Kcnh2, Ppfia3, Ier5, Tpt1, Eif4h, Myh10, Mrps23, Uba1, Paxbp1, Sla, Dll1, Pigyl, Lcn5, Cab39l, Pecam1, Agrn, Klc3, Fubp3, Aldh7a1, Vmn1r6, Calr4, Tnp2,
Prmt9, Zbtb22, Smarcb1, Gm9958, Smad2, Ubc, Cdon, Oaz2, Ttc39b, Pik3c3, Mettl8, Ctxn2, L3mbtl1, Tnik, Zyx, Ddx18, Prxl2b, Pipox, Ap3s1, Cct5, Klhl12, Dnajc25, Tmtc3, Tm6sf2, Ypel2,
Zfp68, Ptk2b, Actr6, Ints3, Orc5, Dlat, Becn1, Ccdc74a, Fam135a, Papss2, Nudt17, Synrg, Cblb, Mapk6, Trbv1, Ube2h, Apeh, Kmt2a, Actr1b, Upf2, Txndc12, Traj30, Katnbl1, Hdac8, Cygb,
Slc26a11, Ube2j1, Tfr2, Plcd3, Rpl23a, Rnf111, Ttc28, Ptafr, Thra, Nwd1, Ankrd39, Fam20a, Polr2a, Ncald, Rpsa, Vwa3b, Spast, Rsrc2, Gm49948, Pax5, Vwa2, Klf10, Zscan10, Rps17, Wdfy2,
S100a3, Scart2, C1s1, Pla2g2c, Zfp609, Zic4, Chn1, Cacnb2, Trappc9, Pmaip1, Cdc14b, Spty2d1, Cd200r1l, Aasdhppt, Krt222, Usp43, Ndufa10, Tlcd5, Polr1f, Nopchap1, Mrps18a, Adam8, Snrnp200, Bnip2, Ferry3
